THis genes have hypermethylation and gene expression
Homo sapiens, Enrichr library Enrichr Users Contributed Lists 2020

Set type: gene lists contributed by users
Resource: https://maayanlab.cloud/Enrichr

Genes (360):
TET3, EDAR, CHDH, DTX2, JUP, SLC45A4, ACAD8, LDLRAD2, SACK1F, SLC16A8, TRIB3, DENND3, NCAPD3, SAP25, HGFAC, ADARB1, ARHGAP22, TNFRSF17, PIK3C2B, MYO1F, FGF1, SOX15, LRPAP1, TUBA3C, CLSTN1,
PDE6B, PEG10, EPB41L4B, BAIAP2, CAMK2A, TFDP3, PCBP3, NFIC, CACNB2, ALDH4A1, GALNT2, SH3BP4, EPN3, IL34, MACROD1, TIGIT, C1QB, ZFPM1, GJB1, PIEZO1, TCF3, ACAD11, RRP1B, KIAA1671, RASGRF1,
DHX58, ARHGEF2, TMEM86B, WDR13, LPCAT1, SNED1, FLYWCH2, USP49, CX3CL1, DGKZ, AKT3, TFDP1, APOL1, CD86, ZC3H3, ARHGAP39, CMTM8, ACADS, LPP, FBXO32, SIPA1L3, MTUS1, MX1, TCIRG1, SCARF1,
OSGIN1, UGT1A9, SPSB1, CELSR1, OPTN, TYK2, NPAS2, DLGAP1, SERPINF2, CD81, SRPRB, GALNT9, ARHGEF1, SPC24, ADAM8, MAD1L1, ACD, KCNAB2, MGRN1, C1QTNF7, TNRC18, KLHL29, ADA, FLNC, GIMAP1,
ILDR1, NCF1, TUBA3D, TMPRSS11A, ZCCHC24, PKNOX2, CMTM1, SNX8, ARHGAP33, ADAMTS10, MAGIX, ENO1, TNFRSF19, SLC4A11, PHYHD1, SLC29A4, ZBED4, ZHX2, HPX, MYO9B, CHST15, TPPP, NEDD4L, SAPCD2, TLN2,
TRRAP, CBS, KIF24, PDGFA, TUBB2A, ZFP41, SLC22A23, ABR, NFATC1, CCDC8, PRX, UGT1A7, NACC2, MAP3K12, SNX15, BAHCC1, C1QC, TREM2, SMARCA4, HPCAL1, SPTBN2, NRTN, SH3BP2, RYR1, TTYH3,
ARHGEF10, YIF1B, TMEM213, STMN4, RAD51C, LRP1, SH2B3, ZNRF3, RHOT2, CASS4, NHSL3, ELF5, TAGLN, DOCK6, HS3ST1, TMPRSS3, TMOD1, PLVAP, ATP11A, TTR, UQCRFS1P1, SIRPA, LTBP4, SETBP1, CACNA1H,
BTBD19, LLGL2, LIG1, CCL17, INPP5A, CLASRP, RAI14, GLT1D1, SDK1, NTF3, CNDP1, HLTF, ANKRD9, ANO1, HSPG2, EML1, EEPD1, PTPRN2, HDAC4, HIPK2, GNG7, SLC7A5, MX2, POU6F1, LSM7,
TP73, SEL1L3, CCND1, SLC45A1, RHBDF2, ASPHD1, IRF7, GALNS, FASN, RASA3, IGFALS, CAV2, AKAP13, WFS1, GIGYF1, MRPL12, PGF, TGM3, LASP1, SEMA4A, QRICH2, ST3GAL2, NCOR2, TMEM88, FOXP1,
VOPP1, TOP1MT, PELI3, MYL2, MAPK8IP3, SUN1, ASPNAT, SPON2, CASZ1, NEURL1B, PRELP, BIRC5, POLD1, GPR35, TSPAN9, ZP3, HEXB, TRIM56, PRDM16, LRP5, PDE9A, AGRN, ZAP70, UGT1A8, SCAMP3,
MICALL2, CD2, GNA11, MELK, CERS3, DOK3, MOB3A, TPST2, PTPRE, IFT140, PLOD1, KCNJ11, CNIH2, MIB2, RAB11FIP3, SLC12A7, RECQL4, SLC39A5, FLVCR1, REEP6, PCYT2, CRISPLD2, CCDC88C, STIP1, GMIP,
PLCG2, TMEM184A, KCNK3, KATNAL2, UHRF1, ADAP1, PYGM, BCL2L10, SCARA5, NID1, LSM4, TJP3, AFAP1, SMPD3, GPR146, TNNT3, GIMAP4, LENG8, IRF9, PKMYT1, SPOCK2, CXXC5, SYCE1L, ATP8B1, CCL22,
ENGASE, ATP6V0A4, C1QA, ATP2A1, FGFR1, ZSCAN18, GRAMD4, TBCB, EEF1D, DERL3, FANCD2, GIMAP5, SKI, TRIM50, VSTM2L, ABTB2, ARAP1, SPATA13, HORMAD1, CKLF, DNASE1, NNAT, NCALD, APOL2, TMEM86A,
NCF1B, TNNI2, ACAP3, IGF2, FHIT, WDR27, UQCRFS1, TFDP2, GSDMD, NCF1C, ZNF707, DAGLB, PLXNA1, TMEM240, SEZ6L2, CANT1, NMNAT3, SLC25A22, POLE, PPM1F, TRIM55, EEF1A2, TBC1D16, RBFOX3, SLC39A8,
CBFA2T3, PRKCZ, MSRA, SYCE1, GIMAP6, PLEC, UGT1A10, DIP2C, GIMAP7, MRC2
